Organism: Caenorhabditis elegans
Source: Alliance of Genome Resources disease annotations
Evidence codes: IEA electronic annotation

Associated genes (2):
- cyp-29A3 (Cytochrome P450): marker via orthology, IEA based on Cyp19a1 (Rno)
- cox-4 (Cytochrome c oxidase subunit 4): marker via orthology, IEA based on Cox4i1 (Rno)

Disease: protein-energy malnutrition
A nutritional deficiency disease that is characterized by inadequate dietary protein and calories, which can have profound systemic effects including decreased metabolism, altered tissue distribution, compromised immunity, and impaired growth, and has material basis in dietary deprivation.
Identifier: DOID:11801
Synonyms: protein calorie malnutrition; protein-energy malnutritions
Parent terms: is a nutritional deficiency disease; is a Protein Deficiency
